carbohydrate binding
Arabidopsis thaliana, Gene Ontology annotations

Binding to a carbohydrate, which includes monosaccharides, oligosaccharides and polysaccharides as well as substances derived from monosaccharides by reduction of the carbonyl group (alditols), by oxidation of one or more hydroxy groups to afford the corresponding aldehydes, ketones, or carboxylic acids, or by replacement of one or more hydroxy group(s) by a hydrogen atom. Cyclitols are generally not regarded as carbohydrates.

Identifier: GO:0030246
Synonyms: sugar binding
Parent terms: is a binding
Child terms with annotated genes: polysaccharide binding (99); monosaccharide binding (31); oligosaccharide binding (5)
Aspect: molecular function
Evidence codes: IBA biological aspect of ancestor; IDA direct assay; IEA electronic annotation; ISS sequence or structural similarity; TAS traceable author statement

Genes annotated directly (33):
- AT1G10150 (Carbohydrate-binding protein): enables, ISS PMID:12529520
- AT5G65685 (UDP-Glycosyltransferase superfamily protein): enables, IDA PMID:32471861
- EULS3 (hydroxyproline-rich glycoprotein family protein): enables, IDA PMID:21945438; IBA
- JR1 (Mannose-binding lectin superfamily protein): enables, IDA PMID:26392261; IEA
- MBP2 (myrosinase-binding protein 2): enables, TAS PMID:11678272; IEA
- PP2-A1 (phloem protein 2-A1): enables, IEA; ISS PMID:12529520
- PP2-A11 (phloem protein 2-A11): enables, ISS PMID:12529520
- PP2-A12 (phloem protein 2-A12): enables, ISS PMID:12529520
- PP2-A13 (phloem protein 2-A13): enables, ISS PMID:12529520
- PP2-A14 (phloem protein 2-A14): enables, ISS PMID:12529520
- PP2-A15 (phloem protein 2-A15): enables, ISS PMID:12529520
- PP2-A2 (lectin-like protein): enables, IEA; ISS PMID:12529520
- PP2-A3 (phloem protein 2-A3): enables, ISS PMID:12529520
- PP2-A4 (phloem protein 2-A4): enables, IEA; ISS PMID:12529520
- PP2-A5 (phloem protein 2 A5): enables, IEA; ISS PMID:12529520
- PP2-A6 (phloem protein 2-A6): enables, IEA; ISS PMID:12529520
- PP2-A7 (phloem protein 2-A7): enables, IEA; ISS PMID:12529520
- PP2-A8 (phloem protein 2-A8): enables, ISS PMID:12529520
- PP2-A9 (phloem protein 2-A9): enables, ISS PMID:12529520
- PP2-B1 (phloem protein 2-B1): enables, ISS PMID:12529520
- PP2-B10 (phloem protein 2-B10): enables, IDA PMID:23650594; ISS PMID:12529520
- PP2-B11 (phloem protein 2-B11): enables, ISS PMID:12529520
- PP2-B12 (phloem protein 2-B12): enables, ISS PMID:12529520
- PP2-B13 (phloem protein 2-B13): enables, ISS PMID:12529520
- PP2-B14 (phloem protein 2-B14): enables, ISS PMID:12529520
- PP2-B15 (phloem protein 2-B15): enables, ISS PMID:12529520
- PP2-B2 (phloem protein 2-B2): enables, ISS PMID:12529520
- PP2-B4 (phloem protein 2-B4): enables, ISS PMID:12529520
- PP2-B5 (phloem protein 2-B5): enables, ISS PMID:12529520
- PP2-B6 (phloem protein 2-B6): enables, ISS PMID:12529520
- PP2-B7 (phloem protein 2-B7): enables, ISS PMID:12529520
- PP2-B8 (phloem protein 2-B8): enables, ISS PMID:12529520
- SKIP3 (SKP1 interacting partner 3): enables, ISS PMID:12529520

Genes annotated directly: enables, IEA (164):
AT1G52120, AT5G60280, AT3G01590, AT1G74800, BGAL7, GMII, AT3G53075, AT5G13980, AT4G32130, AT5G59270, RSW3, AT5G55830, AT5G42120, AT1G60130, AT3G45420, AT1G53080, AT1G52050, AT2G43730, BGAL11, AT3G09035, AT5G14500, F2KP, LecRK-I.9, AT5G57330, AT1G09880,
JAL23, BGAL14, RTM1, AT3G54440, AT1G27120, AT2G25310, BGAL1, AT4G24430, PnsB2, AT3G45430, AT5G35950, AT3G12000, AT5G18470, NSP3, AT2G43690, AT1G53060, AT5G52190, AT5G38550, AT1G70130, LECRKA4.3, JAL22, AT5G66150, AT5G38540, AT5G49850, AT1G19715,
AT2G29250, GH9C3, AT2G29220, AT5G03140, AT3G59730, AT1G09910, LECRKA4.1, AT5G65600, GH9C1, AT2G25980, BGAL3, AT3G45330, AT1G15530, AT3G55550, AT2G16730, AT5G60310, DPE2, AT1G52110, AT4G37950, HGL1, NDF5, AT4G02420, XYL1, JAX1, NSP1,
AT3G61610, AT5G60270, AT1G16905, AT4G38030, AT3G45440, AT3G08870, AT3G45410, AT3G47800, PWD, AT5G62620, NSP2, LECRKA4.2, MBP1, AT3G53810, AT5G35940, AT3G51710, GH9C2, AT3G45390, AT3G15356, BGAL8, AT3G59740, AT4G04960, AT5G01260, AT3G53080, AT5G03350,
AT3G59750, AT4G02410, AT5G28520, AT1G09890, AT1G52000, NSP4, PBP1, JAL31, AT1G61230, AT4G21060, AT5G06740, AT3G26140, AT1G70110, AT5G10530, AT2G43700, AT1G52130, GALT1, AT4G29050, AT5G49870, RLK, AT5G11720, AT5G49860, AT4G28350, AT4G23730, MLP-300B,
AT3G09190, AT3G21380, AT3G53050, AT3G45940, AT1G52070, AT3G01260, AT1G52100, AT1G53070, AT3G06440, BGAL16, AT3G54080, AT1G07460, BGAL15, AT1G57570, AT5G59260, AT1G60110, AT1G73040, JAL34, AT3G53065, AT2G22620, AT1G33790, AT3G16530, AT5G39370, AT2G01780, AT5G60320,
AT3G17940, AT5G01090, AT5G15140, AT3G53380, BGAL9, AT1G52060, RNEE/G, HLECRK, AT3G26720, AT3G59610, AT1G60095, JAL33, AT5G66530, AT4G25900

Further genes annotated to more specific terms (129):
AKINBETA1 ARD3 AT-P4H-1 AT1G10380 AT1G11915 AT1G16260 AT1G17910 AT1G18390 AT1G19390 AT1G20270 AT1G22950 AT1G25390 AT1G27070 AT1G42430 AT1G47845 AT1G48700 AT1G48740 AT1G66880 AT1G66910 AT1G66920 AT1G66930 AT1G66940 AT1G67000 AT1G67025 AT1G68080
AT1G69730 AT1G69910 AT2G23450 AT2G25410 AT2G28060 AT2G46493 AT2G46494 AT2G46495 AT2G46850 AT3G17350 AT3G18210 AT3G26380 AT3G28480 AT3G28490 AT3G55760 AT4G01040 AT4G25600 AT4G31110 AT4G33910 AT4G35810 AT4G35820 AT5G18900 AT5G36001 AT5G38210 AT5G38240
AT5G38250 AT5G38260 AT5G39790 AT5G42740 AT5G43660 AT5G50290 AT5G51880 AT5G53110 AT5G59660 AT5G66060 ATHXK4 COR15A COR15B CRB E13L3 EXGT-A3 HKL1 HKL3 HXK1 HXK2 HXK3 LSF2 P4H13 P4H2 P4H5
PDCB1 PDCB3 PDCB4 PDCB5 PDLP7 PGI1 POM1 SEX4 SNF4 SOS5 SS3 TCH4 WAK1 WAK2 WAK3 WAK4 WAK5 WAKL1 WAKL10 WAKL2 WAKL4 WAKL5 WAKL6 XTH1 XTH10
XTH11 XTH12 XTH13 XTH14 XTH15 XTH16 XTH17 XTH18 XTH19 XTH2 XTH20 XTH21 XTH24 XTH25 XTH26 XTH28 XTH29 XTH3 XTH30 XTH31 XTH32 XTH33 XTH4 XTH5 XTH6
XTH7 XTH8 XTH9 XTR6
